Organism: Candida albicans SC5314
Source: Gene Ontology annotations
Aspect: biological process
Evidence codes: IBA biological aspect of ancestor; IDA direct assay; IEA electronic annotation; IMP mutant phenotype; ISS sequence or structural similarity

Genes annotated directly (4):
- CAALFM_CR06040WA (serine/threonine protein kinase): acts upstream of or within, IEA
- CNH1 (Cnh1p): acts upstream of or within, IMP PMID:17660424 | involved in, IBA
- TOK1 (Tok1p): acts upstream of or within, IDA PMID:12761106; IMP PMID:12761106; ISS PMID:12761106
- TRK1 (Trk1p): acts upstream of or within, IDA PMID:15485849; IMP PMID:15485849 | involved in, IBA

GO term: intracellular potassium ion homeostasis
A homeostatic process involved in the maintenance of a steady state level of potassium ions within a cell.
Identifier: GO:0030007
Synonyms: cellular potassium ion homeostasis
Parent terms: is a intracellular monoatomic cation homeostasis; is a potassium ion homeostasis
